# ZNF19

Organism: Homo sapiens
Source: miEAA, NPInter mature

microRNAs (2):
- hsa-miR-370-3p
- hsa-miR-493-5p
